Tead2 (TEA domain family member 2)
Mus musculus, TFLink, small-scale evidence

Targets (3):
- Fgfr4 (fibroblast growth factor receptor 4): inferred by curator [TRRUST]; PMID 16267055, 29087512
- Pax3 (paired box 3): inferred by curator [TRRUST]; PMID 14736747, 29087512, 17868131
- Trp53 (transformation related protein 53): inferred by curator [TRRUST]; PMID 10446138, 29087512
